Disease: Von Willebrand Factor, Deficiency
Species: Homo sapiens
Database: Rat Genome Database disease ontology annotations
Identifier: DOID:9007584
Synonyms: REDUCED VON WILLEBRAND FACTOR ACTIVITY
Parent terms: is a von Willebrand's disease
Evidence codes: IAGP association of genotype and phenotype

Genes annotated directly (1):
- VWF (von Willebrand factor): IAGP from ClinVar PMID:10669167; IAGP from ClinVar PMID:12649144; IAGP from ClinVar PMID:19372260; 2 more
